Organism: Homo sapiens
Source: Enrichr
Each entry lists marker genes of a cell type.

Acinar Cell Pancreas Human: REG3A, CPA1, PRSS1, CTRB2, REG1B, CTRB1, BMI1, CTRC
Activated CD8+ T Cell Peripheral Blood Human: CD8A, GZMB, NKG7, GZMH, CD3E
Activated Langerhans Cell Skin Human: LMNA, CD83, STK17B, PXDC1, PIM3, MMP9
Activated Tissue Resident Memory CD8+ T Cell Airway Human: FCGR3A, ITGAE, CD8A, FAS, CXCR5
Adipocyte Progenitor Cell Adipose Tissue Human: COL1A2, CFD, LUM, MGP, CCN5, THY1, APOD
Adipose-derived Stem Cell Abdominal Adipose Tissue Human: ITGB1, NT5E, PTPRC, PECAM1, THY1, CD34, CD44
Alveolar Cell Type 2 Lung Human: SFTPB, SFTPC, EPCAM, SLPI, AGER
Alveolar Type II (ATII) Cell Lung Human: SFTPB, MUC1, SFTPC, LAMP3, SFTPA1
Antibody-secreting Cell Peripheral Blood Human: ENTPD1, CD81, SDC1, CD38, IL6ST
Antibody-secreting Cell Undefined Human: XBP1, TFRC, SELL, PRDM1, SDC1, CD38, MZB1
Antigen-presenting Cell Kidney Human: MS4A4A, PTPRC, HLA-DPA1, HLA-DRA, HLA-DRB1
Astrocyte Cerebrospinal Fluid Human: PEA15, SLC1A3, GLUL, S100B, GFAP
Astrocyte Heart Human: ALDH1L1, ID1, CDH11, SLC1A3, GLUL, S100B, GFAP, AQP4
Astrocyte Middle Temporal Gyrus Human: SLC14A1, ID3, SLC1A3, GFAP, MT1F
B Cell Colon Human: CD19, SELL, HLA-DOB, MS4A1, MZB1
B Cell Colorectum Human: CD79A, VPREB3, DERL3, CD37, JCHAIN, MS4A1, MZB1
B Cell Esophagus Human: CD79A, TCL1A, TNFRSF13B, CD27, FCER2, JCHAIN, MS4A1, MZB1
B Cell Intestine Human: LOC102723407, CD79A, PTPRC, CD19, CD27, MS4A1, CD22
B Cell Soft Tissue Human: FCRL2, CD79A, CR2, CD19, PAX5, MS4A1, CD22
B Cell Spleen Human: CR1, CD79A, CR2, CD38, CD1C, MS4A1
B Cell Tonsil Human: IFI44L, CD40, CR2, MX1, XAF1, FCER2, MS4A1
Basal Cell Prostate Human: KRT5, TAFAZZIN, KRT15, TACSTD2, ITGA6, TEAD1, TP63
Basal Cell Skin Human: KRT5, KRT2, KRT14, DSC1, IVL, TGM3
Basal Progenitor Cell Breast Human: WIF1, ITGA6, CD24, MYLK, CD44
Basophil Blood Human: CD63, GARS1, IL3RA, CD19, ENPP3, CD22
Beta Cell Liver Human: ENTPD3, IAPP, HADHA, POLR2D, INS, DLK1
Beta Cell Undefined Human: ITGA1, PTGDR2, PDX1, NPTX2, INS, ISL1, NKX6-1
Bipolar Cell Retina Human: GRM6, RCVRN, TRPM1, TMEM215, OTX2, VSX1, VSX2
Blood Cell Bile Duct Human: OTUD5, SLC35A2, KCND1, PIM2, TIMM17B, PQBP1
Bone Marrow Stem Cell Bone Marrow Human: ITGB1, NT5E, PTPRC, CD14, THY1, CD34, CD44
Brush Cell (Tuft Cell) Airway Epithelium Human: GNAT3, IRAG2, AVIL, RGS13, POU2F3, DCLK1, TRPM5
CAR-T Cell Blood Human: XPO1, MGAM, BTK, PLCG2, RIPK1, SF3B1, NFKBIE
CCR7+ Dendritic Cell Undefined Human: CCL22, CD83, LAMP3, FSCN1, CCR7, IDO1
CD14+ Monocyte Peripheral Blood Human: FCGR3A, CD4, LYZ, NR4A1, S100A9
CD16+ Dendritic Cell Peripheral Blood Human: FCGR3A, CEACAM8, IL3RA, CD33, FUT4
CD16+ Monocyte Peripheral Blood Human: MS4A4A, FCGR3A, CD4, CX3CR1, LYZ, NR4A1
CD4 T Cell Lung Human: CD8B, CD8A, CD3G, CD40LG, CD3E
CD4+ Central Memory Like T (Tcm-like) Cell Peripheral Blood Human: CD4, SELL, TCF7, CD28, CD27, CD3E
CD4+ Cytotoxic T1 Cell Peripheral Blood Human: CD4, GZMB, CCL4, NKG7, CD28, PRF1, CD27, CD3E
CD4+ Cytotoxic T2 Cell Peripheral Blood Human: CD4, GZMB, NKG7, CD28, CD27, CD3E

Collection: CellMarker 2024
